AR-19668381-PC3-HUMAN
Homo sapiens, Harmonizome dataset ChEA Transcription Factor Binding Site Profiles

Study: PMID:19668381
Set type: transcription factor binding site profile
Association: gene-transcription factor binding site profile associations from low-throughput or high-throughput transcription factor functional studies
Measurement: association by data aggregation

Genes (3379):
AARS1 AARS2 AASDH AASDHPPT ABCA1 ABCA10 ABCA13 ABCA4 ABCB1 ABCB10 ABCB5 ABCC1 ABCC3 ABCC4 ABCD3 ABHD2 ABI3BP ABL1 ABL2 ABLIM2 ABLIM3 ABR ABTB2 ACACA ACACB
ACAD11 ACAD8 ACAP2 ACBD3 ACBD6 ACF ACIN1 ACKR3 ACO1 ACOT7 ACSL4 ACSL6 ACTA1 ACTC1 ACTN2 ACTR2 ACTRT2 ACVR2A ADAD1 ADAM15 ADAM19 ADAM22 ADAM29 ADAM7 ADAMTS12
ADAMTS14 ADAMTS15 ADAMTS16 ADAMTS17 ADAMTS18 ADAMTS2 ADAMTS20 ADARB2 ADCK2 ADCK5 ADCY10 ADCY2 ADCY5 ADCY7 ADCY8 ADD2 ADD3 ADGRA1 ADGRA3 ADGRB3 ADGRD1 ADGRE1 ADGRF1 ADGRL3 ADGRV1
ADH7 ADIG ADO ADORA1 ADORA2B ADRA1D ADRA2C ADRB1 ADRB3 AFAP1 AFAP1L2 AFF1 AFF2 AFF3 AFG1L AFG2A AFTPH AGAP1 AGAP3 AGBL4 AGK AGO2 AGPAT3 AGPS AGTR1
AHDC1 AHRR AIFM1 AK5 AKAP12 AKAP13 AKAP14 AKAP7 AKNA AKR1C2 AKT3 ALDH1A1 ALDH1A2 ALDH1B1 ALDH1L2 ALDH3A2 ALDH4A1 ALDH5A1 ALG6 ALKBH3 ALLC ALMS1 ALOX5 ALX3 AMER2
AMFR AMIGO1 AMOTL1 AMPH AMTN ANAPC13 ANAPC15 ANGPTL6 ANK1 ANK2 ANK3 ANKFN1 ANKFY1 ANKK1 ANKMY2 ANKRD10 ANKRD11 ANKRD12 ANKRD13A ANKRD13C ANKRD13D ANKRD18B ANKRD19P ANKRD28 ANKRD30A
ANKRD53 ANKRD55 ANKRD9 ANKS3 ANO1 ANO10 ANO3 ANO6 ANP32A ANXA3 ANXA4 AOAH AOPEP AP1M1 AP2A1 AP2A2 AP2B1 AP3B1 AP3D1 AP3S1 AP3S2 AP5S1 APBA1 APBA2 APBB1IP
APC APCDD1 APLNR APOBEC3F APOL3 APOL4 APOLTP APP APPBP2 AQP12A AQP2 AQP9 AQR AR ARAF ARAP1 ARAP3 ARB2A ARFGAP2 ARFGEF2 ARFIP1 ARHGAP21 ARHGAP24 ARHGAP27 ARHGAP28
ARHGAP29 ARHGAP35 ARHGAP5 ARHGAP6 ARHGAP8 ARHGEF10 ARHGEF11 ARHGEF26 ARID1A ARID2 ARIH1 ARK2C ARL13A ARL13B ARL14 ARL14EP ARL16 ARL2BP ARL4C ARL4D ARL5B ARL8B ARMC1 ARMC5 ARMC9
ARNT2 ARPC3 ARR3 ARRDC1-AS1 ARRDC4 ARSG ARSL ARV1 ARX ASAP1 ASB12 ASB13 ASB14 ASB2 ASB7 ASCC1 ASCL1 ASIC2 ASIC3 ASIC4 ASPRV1 ASTL ASTN2 ATF2 ATF3
ATF6 ATF7IP ATG10 ATG14 ATG2B ATIC ATL1 ATL2 ATM ATOH8 ATOSA ATP10A ATP11A ATP1A3 ATP1B3 ATP2B1 ATP2B2 ATP2B3 ATP2B4 ATP2C2 ATP5MC2 ATP5MJ ATP5MK ATP6V0A2 ATP6V0A4
ATP6V1B1 ATP6V1E1 ATP8A2 ATP8B4 ATP9B ATPAF1 ATRN ATRX ATXN1 ATXN10 ATXN7 AUTS2 AXDND1 AXIN1 AZGP1 AZIN1 AZU1 B3GALNT2 B3GALT1 B3GALT6 B3GNT1 B3GNT6 B4GALNT3 B4GALT5 BAALC
BABAM2 BACE2 BACH2 BAG1 BAIAP2 BAMBI BARHL1 BARHL2 BATF BAZ2A BAZ2B BBS2 BBX BCAS3 BCKDHB BCL11B BCL2 BCL2L1 BCL2L11 BCLAF1 BCOR BEND2 BEND6 BHLHE22 BIVM
BLK BLOC1S4 BMAL2 BMERB1 BMF BMI1 BMP8B BMPR1A BNC2 BNIP3 BOC BOLA2 BORA BORCS5 BPGM BPIFA3 BPIFB1 BPTF BRCA2 BRD1 BRD3 BRD4 BRD7 BRD8 BRIP1
BRMS1L BRSK1 BRWD1 BTBD7 BTBD8 BTBD9 BTC BTF3L4 BTG3 BTN2A2 BTRC BUB3 BZW2 C10orf71 C10orf88 C10orf90 C11ORF48 C12orf42 C15orf32 C18orf54 C19orf47 C19orf48P C1D C1GALT1 C1orf198
C1orf87 C1QBP C1QTNF7 C2CD4A C2CD5 C6orf58 C6orf89 C9orf85 CA10 CA13 CA4 CA8 CABCOCO1 CABIN1 CABLES1 CACHD1 CACNA1A CACNA1B CACNA1C CACNA1G CACNA1S CACNA2D3 CACNA2D4 CACNB2 CACNG1
CACNG2 CACNG3 CACNG6 CACNG7 CADPS CADPS2 CALB2 CALD1 CALM1 CALN1 CAMK1G CAMK2B CAMK2D CAMK2N2 CAMKK2 CAMKMT CAMTA1 CAP2 CAPN10 CAPN3 CAPN9 CAPRIN1 CAPS2 CAPZB CARD11
CARMIL1 CASK CASZ1 CATSPER3 CATSPERD CATSPERE CAV1 CAV3 CBFA2T3 CBLB CBLC CBLN4 CBX2 CBX4 CBX8 CC2D1A CC2D1B CCAR2 CCBE1 CCDC112 CCDC171 CCDC178 CCDC181 CCDC183 CCDC191
CCDC197 CCDC198 CCDC38 CCDC42 CCDC51 CCDC6 CCDC74A CCER1 CCHCR1 CCK CCKAR CCL20 CCN2 CCNA1 CCND1 CCND2 CCNE1 CCNF CCNJ CCNJL CCNL2 CCNY CCPG1 CCR7 CCR9
CCSER2 CCZ1 CCZ1B CD163L1 CD1B CD1E CD200R1L CD209 CD22 CD226 CD24 CD2BP2 CD36 CD38 CD40LG CD46 CD69 CD7 CD70 CD82 CD9 CD96 CDC14B CDC25A CDC27
CDC34 CDC42BPA CDC42EP4 CDH1 CDH10 CDH11 CDH13 CDH15 CDH18 CDH19 CDH2 CDH22 CDH23 CDH26 CDH4 CDHR2 CDHR5 CDIN1 CDK10 CDK13 CDK14 CDK18 CDK5RAP2 CDKL1 CDKN2B
CDON CDS1 CDYL CDYL2 CEACAM6 CEBPZ CELF4 CELSR1 CELSR2 CEMIP CENPO CENPP CEP131 CEP135 CEP164 CEP170 CEP170B CEP55 CEP89 CERS3 CERS6 CETN3 CFAP299 CFAP43 CFAP46
CFAP47 CFAP58 CFAP61 CFAP70 CHAT CHD1 CHD2 CHD3 CHD6 CHERP CHL1 CHML CHMP7 CHN2 CHPF CHRDL1 CHRNA3 CHRNA7 CHRNB3 CHRND CHST1 CHST8 CHST9 CHSY1 CHSY3
CIAO2B CIMAP1C CIP2A CIT CITED4 CKM CLASRP CLCA3P CLCN7 CLDN10 CLDN14 CLDN3 CLEC16A CLEC4E CLEC4G CLEC4M CLIP1 CLIP2 CLIP4 CLMN CLN8 CLNK CLPX CLTA CLTB
CLVS2 CLYBL CMBL CMIP CMKLR1 CMTM8 CNBD1 CNEP1R1 CNGA3 CNIH3 CNKSR3 CNNM1 CNOT4 CNR1 CNTFR CNTLN CNTN1 CNTN3 CNTN4 CNTN5 CNTNAP2 CNTNAP5 COA1 COBL COL12A1
COL18A1 COL21A1 COL22A1 COL23A1 COL26A1 COL28A1 COL4A1 COL4A2 COL4A5 COL5A1 COL5A2 COL6A1 COL6A3 COL8A1 COL9A1 COLEC11 COLGALT2 COLQ COMMD4 COMMD6 COMMD8 COP1 COPB1 COPS7B COQ10B
CORO2A CORO2B COX20 COX6A2 COX7B2 CPAMD8 CPAP CPB2 CPEB2 CPEB3 CPLX2 CPLX4 CPNE1 CPNE2 CPNE4 CPNE5 CPNE8 CPQ CPT1A CPXCR1 CPZ CRABP2 CRADD CRB2 CRCP
CREB3L1 CREBBP CREG2 CRELD2 CRHR1 CRIM1 CRISPLD1 CRISPLD2 CRKL CRTAM CRTAP CRY1 CRYBG1 CSF1 CSF1R CSMD1 CSMD2 CSMD3 CSNK2A1 CSPG4 CSRP2 CSTPP1 CT55 CTAGE1 CTBP2
CTIF CTNNA2 CTNNA3 CTNNB1 CTNND1 CTNND2 CTPS1 CTSC CTSL3P CTTNBP2NL CTXN3 CUL1 CUL3 CUL5 CUX1 CUX2 CWF19L2 CYB5A CYB5R4 CYBA CYFIP2 CYLC1 CYP19A1 CYP26B1 CYP2J2
CYP2S1 CYP3A7 CYP46A1 CYP4A11 CYP7B1 CYRIA CYTH1 DAB1 DAB2IP DACH1 DACH2 DACT2 DACT3 DAPK1 DARS1 DAZAP1 DBH DBN1 DBNDD1 DBR1 DBX2 DCAF8L1 DCANP1 DCC DCDC2
DCTN6 DDB1 DDHD1 DDI2 DDO DDX10 DDX18 DDX31 DDX39A DDX47 DDX52 DEDD2 DENND1A DENND2B DEPDC1 DEPDC7 DERL1 DES DEXI DGCR2 DGKB DGKD DGKG DGKI DGLUCY
DHDDS DHDH DHRS12 DHRS3 DHTKD1 DHX15 DHX33 DHX34 DIAPH2 DIAPH3 DICER1 DIO2 DIO3 DIP2C DIRAS3 DISC1 DKK3 DLG2 DLG5 DLGAP1 DLK1 DLL1 DMBT1 DMC1 DMD
DMXL1 DMXL2 DNAAF5 DNAH1 DNAH11 DNAH17 DNAH2 DNAH7 DNAH8 DNAH9 DNAI2 DNAJB12 DNAJC1 DNAJC17 DNAJC5B DNER DNM3 DNMBP DNMT1 DNMT3A DNMT3L DNTTIP2 DOCK1 DOCK2 DOCK5
DOK2 DOK6 DOLPP1 DOP1A DPP10 DPP6 DPP9 DPY19L4 DPYS DPYSL2 DPYSL5 DR1 DRAM1 DRC8 DRC9 DRD2 DRD3 DRD4 DRD5 DSC3 DSCAM DSCAML1 DSG2 DSPP DTNB
DTWD2 DTX1 DUSP1 DUSP18 DUSP5 DUSP7 DUSP9 DVL3 DYM DYNAP DYNC2LI1 DYNLRB2 DYRK2 DYSF DZIP1 DZIP1L E2F8 EARS2 EBF1 EBF2 ECE1 ECEL1 ECT2 EDA EDARADD
EDDM3B EDEM1 EDEM2 EDN1 EDN3 EDNRA EEF1A2 EEF1E1 EEF2KMT EFHC1 EFL1 EFNA1 EFNA5 EFNB1 EGF EGFR EHBP1 EHD4 EHF EIF1AX EIF1AY EIF2AK3 EIF2B5 EIF3D EIF3H
EIPR1 ELAC1 ELAPOR1 ELAVL3 ELF3 ELF5 ELK1 ELMO1 ELMO2 ELMOD2 ELN ELOC ELOVL3 ELOVL4 ELP3 ELSPBP1 EMB EMID1 EML4 EN2 ENG ENHO ENO2 ENOX1 ENOX2
ENPP3 ENPP4 ENTHD1 ENTPD6 ENTREP1 EPAS1 EPB41 EPB41L4B EPB41L5 EPC1 EPG5 EPHA1 EPHA10 EPHA3 EPHA4 EPHA5 EPHA7 EPHB1 EPHB2 EPHB4 EPHX4 EPM2A EPN2 EPN3 EPS15
EPS15L1 EPS8L1 EPS8L3 EPSTI1 ERBB4 ERBIN ERC2 ERCC5 EREG ERGIC1 ERGIC3 ERI1 ERI3 ERICH1 ERMARD ERN1 ERO1A ESF1 ESPN ESRP1 ESRRB ESS2 ETNK2 ETS1 ETV6
EVA1C EVI5 EXOC2 EXOC3 EXOC3L2 EXOC3L4 EXOC4 EXOC6 EXOSC6 EXT1 EXT2 EYS F13A1 F9 FAAP100 FABP5 FADS3 FAF1 FAIM FAM107B FAM110B FAM110C FAM117B FAM120A FAM120B
FAM131C FAM135A FAM135B FAM13B FAM13C FAM151B FAM163A FAM171A1 FAM171B FAM174A FAM193A FAM194C FAM216A FAM27E5 FAM53A FAM53B FAM9C FANCC FAR2 FARP1 FARS2 FAS FASTK FAT2 FATE1
FBL FBN2 FBN3 FBP1 FBXL16 FBXL17 FBXL18 FBXL7 FBXO10 FBXO15 FBXO16 FBXO25 FBXO34 FBXO9 FBXW11 FBXW8 FCHO2 FCRL5 FEM1C FER FERD3L FERMT2 FFAR2 FGD1 FGF1
FGF12 FGF14 FGF18 FGF9 FGFR1 FGFR2 FHIP2A FHIT FHOD3 FIBCD1 FICD FJX1 FKBP9 FLI1 FLJ41733 FLJ44796 FLJ45079 FLJ46838 FLNC FLT3LG FMN2 FNBP4 FNDC3B FOXB1 FOXB2
FOXD1 FOXE1 FOXF1 FOXG1 FOXJ3 FOXK1 FOXK2 FOXL1 FOXL2 FOXP1 FOXP2 FOXP3 FOXP4 FOXQ1 FRAS1 FRAT1 FRK FRMD3 FRMD4A FRMD5 FRMD6 FRMPD1 FRMPD2 FRMPD4 FRRS1
FRS2 FRY FSTL4 FUT8 FUT9 FUZ FXYD3 FYCO1 FZD10 FZD3 FZD4 FZD6 FZD8 G2E3 G3BP2 GAB1 GABBR2 GABRA1 GABRA3 GABRA6 GABRB1 GABRD GAD2 GADD45B GAL3ST3
GALE GALM GALNT13 GALNT14 GALNT15 GALNT17 GALNT18 GALNT2 GALNT6 GALNT9 GALNTL6 GALR1 GAN GAREM1 GARIN1B GARIN3 GARRE1 GAS2 GAS7 GATA4 GATB GATD3 GBA1 GBGT1 GBP6
GBX2 GDF9 GDI2 GFOD1 GFRA1 GFRA2 GH1 GH2 GJB4 GJC1 GKN2 GLB1 GLI1 GLI2 GLIPR1 GLIPR2 GLIS1 GLIS2 GLRA2 GLT1D1 GLTP GLUL GLYCTK GMDS GMEB1
GMFB GMPR GNA11 GNA13 GNAI2 GNAI3 GNAL GNAO1 GNAS GNB1 GNB1L GNB4 GNE GNG7 GNL1 GNLY GOLGA4 GOLT1B GOPC GORASP2 GP5 GP9 GPC5 GPC6 GPD2
GPHN GPLD1 GPM6A GPNMB GPR137B GPR15 GPR158 GPR25 GPR4 GPR65 GPR87 GPRC6A GPX7 GRB10 GREB1 GRHPR GRIA1 GRIA4 GRID1 GRID2 GRIK4 GRIK5 GRIN2A GRIN3A GRIN3B
GRK3 GRK5 GRM1 GRM3 GRM4 GRM7 GRM8 GSC2 GSE1 GSG1 GSG1L GSK3B GSR GSTA4 GSX2 GTF2A1 GTF2I GTF3C1 GUCY1A1 GULP1 GUSB GYS2 H2AZ1 H2BC13 H4C8
H6PD HAAO HABP2 HACD1 HACD2 HADH HAPLN2 HAPSTR1 HAS1 HAUS2 HAUS8 HBS1L HCN1 HCP5 HDAC4 HDAC5 HERC2 HERPUD2 HEXA HEY2 HFM1 HHIPL1 HHLA2 HIBADH HIF3A
HIP1 HIVEP3 HK2 HLA-F HLA-G HLCS HLF HM13 HMCN1 HMG20B HMGA2 HMGCLL1 HMGN4 HMX2 HNRNPAB HNRNPLL HNRNPR HNRNPU HOMER1 HORMAD2 HOXA10 HOXA11 HOXA13 HOXB3 HOXC13
HOXC9 HOXD11 HPCA HPCAL1 HPCAL4 HPSE2 HRH4 HS2ST1 HS3ST3B1 HS3ST4 HS6ST2 HS6ST3 HSD17B3 HSD3B2 HSF1 HSF2 HSPA12B HSPA14 HSPA2 HSPA9 HSPB1 HSPB3 HTR1E HTR4 HTR6
HTRA1 HTRA4 HUWE1 HYCC1 IBTK ICOSLG ID2 IDO1 IFFO1 IFIT1 IFNLR1 IFNW1 IFT27 IFT43 IFT70A IFT80 IFT81 IGBP1 IGF1R IGF2 IGF2BP3 IGF2R IGFBP2 IGFBP5 IGSF11
IGSF9 IKBKB IKBKE IKZF2 IL12RB1 IL17RA IL17RE IL1R1 IL1R2 IL1RAPL1 IL1RAPL2 IL20RA IL21 IL27 IL36R ILKAP IMMP2L IMPG1 IMPG2 INA INF2 ING1 INHBB INHBC INO80
INPP5A INPP5B INPPL1 INSIG2 INSR INTS15 INVS IPO4 IQCE IQGAP1 IQSEC1 IRAG1 IRF1 IRF2 IRF2BP2 IRF4 IRS2 IRX1 IRX3 IRX4 IRX5 IRX6 ISCA1 ISG20 ISL1
ISL2 ISYNA1 ITCH ITGA2 ITGAE ITGB8 ITGBL1 ITIH5 ITM2C ITPK1 ITPKB ITPKC ITPR2 ITPRID1 ITSN2 IWS1 JADE2 JAKMIP2 JARID2 JHY JMY KALRN KANK1 KAT2B KATNAL2
KATNIP KBTBD11 KBTBD12 KBTBD8 KCMF1 KCNA4 KCNB2 KCNC1 KCND3 KCNG1 KCNG3 KCNH2 KCNH5 KCNIP1 KCNIP4 KCNJ6 KCNK1 KCNK12 KCNK18 KCNK5 KCNK9 KCNMB2 KCNQ1 KCNT1 KCNT2
KCNV2 KCTD1 KCTD12 KCTD15 KDELR2 KDM1A KDM2A KDM3B KDM4B KDM4C KDM5A KDM5B KDM6A KDR KERA KHDC3L KHDRBS2 KIAA0513 KIAA0753 KIDINS220 KIF13A KIF13B KIF21B KIF25 KIF2A
KIF2B KIF5B KIF6 KIF7 KIF9 KIFAP3 KIFC1 KIRREL3 KIZ KLF12 KLF13 KLHDC7A KLHDC8A KLHDC8B KLHL10 KLHL11 KLHL13 KLHL15 KLHL2 KLHL6 KLK3 KMT5B KNDC1 KNL1 KPNA6
KREMEN1 KRT33B KRT80 KRT81 KRTAP11-1 KRTAP20-2 KSR1 KSR2 KU-MEL-3 L2HGDH L3HYPDH LAIR2 LAMA2 LAMA3 LAMA4 LANCL2 LAPTM4B LARGE1 LARS1 LAS1L LASP1 LBP LBX1 LCE2A LCMT1
LCN1 LDB2 LDB3 LDHA LDHB LDLRAD3 LDLRAP1 LEF1 LEMD1 LEMD2 LENEP LEPR LETM1 LETM2 LGALS3BP LGR6 LHCGR LHFPL2 LHFPL3 LHFPL4 LHFPL6 LHPP LHX5 LHX8 LHX9
LILRB1 LIM2 LIMD1 LIN28B LIN37 LIN7A LINC00467 LINC00469 LINC00471 LINC00479 LINC00518 LINC01465 LINC01555 LINC01559 LINC02210 LINC02913 LINGO1 LINGO2 LIPE LIPH LIX1L LLPH LMNTD2 LMO2 LMO4
LMX1A LMX1B LOC441242 LOC441956 LONP1 LONRF1 LONRF2 LONRF3 LOXL2 LPA LPIN3 LPO LPP LRATD2 LRBA LRFN3 LRGUK LRIF1 LRP1B LRP2 LRP8 LRRC1 LRRC18 LRRC28 LRRC3
LRRC36 LRRC37B LRRC3B LRRC41 LRRC7 LRRC8D LRRFIP2 LRRIQ3 LRRN4 LRRTM1 LSM5 LSM7 LTK LUC7L LUC7L3 LUZP2 LY86 LY9 LYSMD2 LZTR1 MACF1 MACO1 MACROD1 MACROD2 MACROH2A1
MACROH2A2 MAD1L1 MAD2L1 MAF MAFA MAGEB18 MAGED4 MAGEE1 MAGI1 MAGI2 MAGI3 MAML2 MAML3 MAMLD1 MAN1A1 MAN1A2 MAN1C1 MAN2A1 MAP1B MAP1LC3C MAP2K1 MAP2K4 MAP2K5 MAP2K6 MAP2K7
MAP3K10 MAP3K20 MAP3K4 MAP3K5 MAP4K5 MAP6 MAP7 MAPK11 MAPK15 MAPK4 MAPK6 MAPK8IP2 MAPRE2 MARCHF10 MARCKS MARCO MARK1 MARK4 MARVELD3 MASP1 MATN2 MATN4 MBD2 MBD3 MBD5
MBNL3 MBOAT2 MBP MCC MCF2L MCF2L2 MCL1 MCM10 MCM3AP MCM4 MCM6 MCMDC2 MCOLN1 MCPH1 MCTP1 MCTP2 MCUB MDFIC MDGA1 MDM4 MEA1 MECOM MECP2 MED13L MED14
MED15 MED25 MED27 MEF2C MEF2D MEGF11 MEGF6 MEGF8 MEI1 MEIS2 MELK MEOX1 MEPE METAP1D METRNL METTL22 METTL25B METTL9 MEX3B MFHAS1 MFNG MGAT3 MGAT4A MGAT4C MGAT5B
MGLL MGMT MGRN1 MICAL2 MICU2 MID1 MID2 MIIP MINAR1 MINPP1 MIPEP MIR1915HG MIR3667HG MIR99AHG MITF MLC1 MLLT3 MMAA MMADHC MMP16 MMP28 MMP3 MMP7 MMS22L MMUT
MNMIP1 MON2 MORC1 MORC2 MORC3 MORN1 MORN2 MOS MPHOSPH10 MPP1 MPP7 MPPED1 MPPED2 MRAP2 MRAS MRC2 MRGPRG-AS1 MRPL14 MRPL18 MRPL21 MRPL23 MRPL46 MRPS14 MRPS2 MRPS34
MRTFB MSH2 MSH3 MSH4 MSI2 MSN MSRA MSX1 MSX2 MTAP MTARC1 MTCL2 MTCL3 MTDH MTHFD1 MTHFD2L MTIF3 MTMR4 MTMR9 MTR MTUS1 MTUS2 MTX2 MVB12B MVK
MXRA5 MYB MYBBP1A MYBPC2 MYCBP2 MYCBPAP MYCL MYF5 MYH10 MYH9 MYL10 MYLIP MYLK MYO16 MYO1A MYO1D MYO1E MYO3A MYO5A MYO7A MYO9A MYO9B MYOM2 MYOM3 MYORG
MYOT MYPN MYRFL MYRIP MYT1L N4BP2 NAA16 NAA25 NAA40 NAALADL2 NACC2 NADSYN1 NAGK NAGPA NARF NAV1 NAV2 NAV3 NBEA NBPF1 NCALD NCAM1 NCBP1 NCK2 NCKIPSD
NCOA1 NCOA2 NCOA3 NCOA7 NCOR2 NDC1 NDRG3 NDST4 NDUFA3 NDUFAF7 NDUFC2 NEB NEBL NEDD4 NEDD4L NEFH NEFL NEFM NEGR1 NEK11 NEK6 NELL1 NELL2 NEO1 NETO1
NEURL1 NEUROG3 NFAM1 NFASC NFAT5 NFATC1 NFIA NFIB NFKB2 NFYB NGLY1 NHLRC2 NHS NHSL3 NIBAN1 NID1 NID2 NIN NIPAL1 NIPAL2 NIPBL NIT2 NKAIN1 NKAIN2 NKIRAS1
NKX2-2 NKX2-3 NKX2-8 NKX6-1 NLGN4X NLGN4Y NLRC5 NLRP2 NME3 NME6 NMRK2 NMT1 NMT2 NNMT NOD1 NOD2 NOL10 NOL4 NOM1 NOP2 NOS1AP NOS2 NOVA2 NOX3 NOX5
NPAS2 NPAS3 NPC1 NPHP1 NPNT NPPC NPY1R NR0B1 NR1D1 NR2F2 NR3C2 NR4A1 NR5A2 NR6A1 NRCAM NRF1 NRG1 NRG2 NRG3 NRP1 NRTN NRXN1 NRXN2 NSDHL NSG1
NT5E NTF3 NTM NTN1 NTNG1 NTNG2 NTRK2 NTRK3 NUBP1 NUCLEOLIN NUDCD3 NUDT12 NUFIP1 NUFIP2 NUP210 NUP50 NUP58 NUTF2 NXF3 NXPE1 NXPH1 NXPH3 OAF OBSCN OGDH
OLFM1 OLFM3 OLFML3 ONECUT1 ONECUT2 OPALIN OPCML OPHN1 OPLAH OPN4 OPN5 OPRD1 OR10J1 OR10S1 OR1E1 OR1J1 OR1K1 OR2B11 OR2S2 OR2T11 OR4A15 OR4A47 OR4D1 OR4E2 OR4X2
OR56A3 OR5V1 OR6K2 OR8S1 OR9Q1 ORAI3 ORC4 OSBPL3 OSBPL5 OTUD6B OTUD7A OVCH1 OXCT1 OXT P2RY10 P2RY14 P2RY6 P4HA1 P4HA3 PABPC1 PABPC3 PACC1 PACRG PACS2 PACSIN2
PADI2 PADI6 PAEP PAFAH2 PAG1 PAH PAIP2 PAK1 PALD1 PALLD PALM2AKAP2 PALS2 PAM PAMR1 PANK1 PAPOLA PAPPA PAPPA2 PAPSS2 PAQR8 PAQR9 PARD3 PARD3B PARD6B PARM1
PARN PARP11 PARP14 PARP4 PARP6 PARVA PASD1 PATJ PAX2 PAX5 PAX6 PAX7 PAX9 PAXBP1 PAXIP1 PBX1 PBXIP1 PCBD2 PCBP3 PCDH1 PCDH11X PCDH15 PCDH17 PCDH9 PCED1B
PCGF3 PCMTD2 PCNX2 PCSK1 PCSK2 PCSK5 PCSK6 PCTP PDCD1 PDCD6IP PDCD7 PDCL3 PDE10A PDE11A PDE2A PDE4D PDE4DIP PDE7A PDE9A PDGFA PDGFB PDGFRA PDIA3 PDIK1L PDK2
PDLIM5 PDS5B PDSS2 PDYN PDZD2 PDZD4 PDZD8 PDZRN3 PEBP4 PECAM1 PEDS1 PEG3 PELI2 PENK PER2 PEX26 PEX5L PFKFB3 PFKM PGAP1 PGAP6 PGK1 PGM1 PGPEP1 PGRMC1
PHACTR1 PHACTR2 PHACTR3 PHACTR4 PHF13 PHF20L1 PHF21A PHF21B PHKB PHLDA3 PHLDB1 PHLPP1 PHYH PIAS3 PICK1 PIGG PIGL PIK3C2A PIK3C2B PIK3C2G PIK3R1 PIK3R2 PIK3R3 PIK3R5 PIM3
PIMREG PINX1 PIP PIP5K1C PIR PISD PITPNB PITPNC1 PITPNM2 PITPNM3 PITRM1 PITX1 PITX3 PIWIL1 PJA2 PKD1L1 PKD1L2 PKHD1 PKIA PKN1 PKNOX1 PKNOX2 PLA2G4F PLA2G5 PLAA
PLAAT1 PLAAT4 PLAG1 PLAT PLB1 PLCE1 PLCG1 PLCXD3 PLD1 PLD4 PLEKHA1 PLEKHA7 PLEKHA8 PLEKHG3 PLEKHN1 PLOD2 PLPP1 PLPP3 PLPP4 PLPPR1 PLSCR4 PLTP PLXDC2 PLXNA2 PML
PMP22 PMPCA PMS1 PMS2 PMVK PNLIPRP1 PNN PODXL POFUT3 POFUT4 POLA1 POLD3 POLE2 POLE4 POLG POLR2M POMC POMGNT2 POP4 POTEE POU2F2 POU3F1 POU3F4 POU4F3 POU6F1
POU6F2 PPARA PPARG PPARGC1A PPCDC PPEF1 PPFIA1 PPFIBP2 PPIL2 PPIL4 PPM1B PPM1L PPP1R12A PPP1R14C PPP1R16B PPP1R21 PPP1R9A PPP2R1A PPP2R2B PPP2R2C PPP2R5C PPP2R5E PPP3CA PPP4R1 PPP4R1L
PPP4R4 PPP6R1 PPP6R2 PPP6R3 PPTC7 PRAC1 PRB1 PRDM11 PRDM12 PRDM13 PRDM14 PRDM15 PRDM16 PRDM7 PRDX4 PRDX5 PREX1 PREX2 PRG2 PRG4 PRH1 PRIMA1 PRKACG PRKAG2 PRKAR1B
PRKCA PRKCB PRKCE PRKCH PRKCSH PRKCZ PRKD1 PRKD3 PRKDC PRKG1 PRKG2 PRKN PRMT2 PRMT3 PRODH2 PROSER2 PROX1 PRP4K PRPF38B PRPF8 PRPSAP1 PRR14L PRR5 PRRX2 PRTFDC1
PRTG PRUNE2 PSAT1 PSD3 PSMA1 PSMB2 PSMD1 PSMD12 PSMD14 PSMD7 PSMF1 PSMG1 PSPH PTCD3 PTCH1 PTDSS2 PTER PTGER3 PTGES PTGFRN PTGIS PTK7 PTP4A1 PTPDC1 PTPN11
PTPN14 PTPN21 PTPN4 PTPRC PTPRD PTPRE PTPRF PTPRK PTPRM PTPRN2 PTPRR PTPRT PTS PUDP PUM1 PUM3 PUS1 PXDC1 PXK PXN QDPR QRICH1 QRICH2 QTGAL QTMAN
R3HCC1L R3HDM1 RAB11B RAB11FIP3 RAB14 RAB17 RAB18 RAB1A RAB27B RAB31 RAB33A RAB3C RAB6A RAB6B RAB8A RAB8B RABEP1 RABGAP1L RABIF RAC1 RAC3 RAD21 RAD51B RAD51D RAD54B
RADX RAI1 RALA RALGAPA2 RALGAPB RALGPS2 RAN RANBP1 RANBP9 RAP1B RAP1GAP RAP2A RAP2B RAPGEF1 RAPGEF4 RARB RARRES2 RARS1 RASAL2 RASD1 RASGEF1B RASGEF1C RASGRF1 RASGRF2 RASGRP1
RASGRP3 RASSF1 RASSF5 RASSF8 RASSF9 RBBP8 RBFOX1 RBM12B RBM19 RBM28 RBM33 RBM6 RBMS3 RBX1 RCAN1 RCL1 RCN2 RCOR1 RD3 RDH14 RDM1 RECQL4 RELB RELCH RERE
RESF1 RET REV1 REXO4 RFC3 RFTN1 RFX2 RFX7 RGMB RGN RGS12 RGS13 RGS16 RGS3 RGS6 RGS7 RGS9BP RHBDD1 RHCG RHOBTB1 RHOBTB2 RHOF RHOJ RHOU RIBC2
RIC8B RICTOR RIMKLB RIMS1 RIMS2 RIMS4 RIN2 RIPK4 RIT2 RLF RNF138 RNF14 RNF144A RNF150 RNF168 RNF183 RNF2 RNF213 RNF220 RNF32 RNF34 RNF38 RNF4 RNFT2 RNGTT
ROBO1 ROBO2 ROCK1 ROCK2 ROR1 ROR2 RORA RORC ROS1 RP1L1 RPA1 RPE RPH3A RPH3AL RPL21 RPL37A RPL7 RPLP1 RPP21 RPP25 RPP25L RPRD1A RPRD1B RPRM RPS13
RPS6KA1 RPS6KA2 RPS6KA4 RPS6KC1 RRAGB RREB1 RRM2 RSBN1L RSU1 RTCA RTL3 RTL4 RTL9 RTN2 RTN4IP1 RTP1 RTP4 RUNDC3B RUNX2 RUNX3 RUSC2 RXFP1 RXRA RYR1 RYR2
RYR3 S1PR2 S1PR5 SACK1B SAG SAMD11 SAMD12 SAMD13 SAMD4A SAMD4B SAMHD1 SAMSN1 SANBR SAP130 SAR1B SARDH SARNP SASH3 SATB2 SAXO4 SAXO5 SAXO6 SBF2 SBK1 SBNO2
SC5D SCAF4 SCAF8 SCAMP4 SCAPER SCARA5 SCARB1 SCG2 SCHIP1 SCN10A SCN1B SCN2A SCN2B SCN5A SCN7A SCN8A SCNN1A SCP2 SCRN1 SCUBE2 SDC1 SDC2 SDCCAG8 SDK1 SDK2
SEC11C SEC14L4 SEC16B SEC24B SEC24D SEC61G SELENOI SELENOO SELENOP SENP1 SENP7 SEPTIN3 SEPTIN5 SEPTIN6 SERHL SERINC3 SERINC5 SERPINA1 SERPINA12 SERPINA13P SERPINB1 SERPINB9 SERPINC1 SERPINH1 SERPINI2
SERTAD3 SETD1A SETD3 SF3A1 SF3B5 SFMBT1 SFRP1 SFRP5 SGCD SGCZ SGIP1 SGK2 SGPP2 SGSM1 SH3BGR SH3BGRL SH3BP2 SH3BP4 SH3D19 SH3GL1 SH3PXD2A SH3RF2 SH3TC1 SHANK2-AS3 SHF
SHISA2 SHKBP1 SHROOM2 SHROOM3 SIGIRR SIGLEC15 SIK2 SIM1 SIN3B SINHCAF SIPA1L3 SIRAL2 SIX3 SIX4 SKAP1 SKI SKIL SKOR1 SLAIN1 SLC10A6 SLC10A7 SLC12A8 SLC13A3 SLC13A5 SLC15A1
SLC16A1 SLC16A5 SLC17A6 SLC18A1 SLC18A3 SLC19A1 SLC19A3 SLC1A1 SLC1A2 SLC1A3 SLC20A2 SLC22A2 SLC23A2 SLC25A10 SLC25A13 SLC25A15 SLC25A18 SLC25A21 SLC25A26 SLC25A32 SLC25A34 SLC25A35 SLC25A46 SLC25A47 SLC26A1
SLC26A3 SLC26A5 SLC26A7 SLC27A3 SLC29A4 SLC2A1 SLC2A13 SLC2A9 SLC30A1 SLC30A6 SLC32A1 SLC35B4 SLC35F1 SLC35H1 SLC37A1 SLC37A2 SLC38A2 SLC39A11 SLC39A8 SLC41A1 SLC43A1 SLC44A1 SLC46A2 SLC4A10 SLC4A7
SLC51A SLC5A11 SLC6A1 SLC6A11 SLC6A2 SLC6A5 SLC6A6 SLC6A9 SLC7A1 SLC7A14 SLC8A1 SLC9A5 SLC9C1 SLCO1C1 SLCO3A1 SLCO4A1 SLCO5A1 SLCO6A1 SLF2 SLIT1 SLIT2 SLIT3 SLITRK1 SLITRK2 SLITRK5
SLN SMAD3 SMAD5 SMAD6 SMARCA4 SMARCC1 SMARCD3 SMC3 SMDT1 SMG5 SMG6 SMG7 SMIM3 SMOC1 SMOC2 SMPDL3B SMTNL2 SMURF1 SMYD3 SNAI1 SNAI2 SNAP29 SNAP47 SNAPC3 SND1
SNRK SNRPF SNTB1 SNTG1 SNTG2 SNX12 SNX13 SNX20 SNX5 SOCS1 SOCS3 SORBS1 SORBS2 SORCS1 SORCS2 SORL1 SOX10 SOX11 SOX17 SOX2 SOX21 SOX5 SOX6 SOX8 SOX9
SP100 SP110 SP3 SP4 SP8 SPAG1 SPAG16 SPAG6 SPARCL1 SPART SPAST SPATA16 SPATA17 SPATA20 SPATA21 SPATA2L SPATA6 SPATS2L SPCS3 SPECC1 SPG11 SPG7 SPIN1 SPIN3 SPINK5
SPON1 SPPL2A SPPL2B SPR SPRED1 SPRED2 SPRN SPRR3 SPRY4 SPTA1 SPTBN1 SRCAP SRD5A1 SRD5A2 SREBF2 SREK1IP1 SRP54 SRP68 SRP9 SRPK2 SRPX SRRM2 SRSF9 SSBP2 SSBP4
SSH1 SSH2 SSR4 SST SSX2IP ST18 ST3GAL3 ST6GAL1 ST6GAL2 ST6GALNAC3 ST6GALNAC5 ST7 ST7L STAB2 STARD13 STARD3NL STARD5 STAT1 STATH STC2 STEAP3 STIM2 STK24 STK26 STK32B
STK33 STKLD1 STOX1 STRN STS STT3A STT3B STX10 STX4 STX6 STX7 STX8 STXBP6 SUDS3 SUFU SUGCT SULF1 SULT1C2 SULT2B1 SUMF1 SUPT3H SUPT5H SURF4 SV2A SVEP1
SVIL SVOP SWAP70 SYCP1 SYK SYN2 SYN3 SYNE1 SYNE3 SYNGAP1 SYT1 SYT10 SYT14 SYT2 SYT7 TAC3 TAC4 TACC2 TADA2A TAF12 TAF1A TAF4 TAF8 TAFA1 TAFA5
TAGLN3 TANC1 TAOK1 TAP1 TARBP1 TAS2R14 TAS2R42 TASL TASP1 TBC1D13 TBC1D15 TBC1D16 TBC1D22A TBC1D24 TBC1D25 TBC1D31 TBC1D32 TBC1D4 TBC1D5 TBC1D7 TBC1D9 TBCC TBL1XR1 TBL1Y TBX1
TBX2 TBX21 TCERG1 TCERG1L TCF15 TCF20 TCF3 TCF7L2 TCFL5 TCHHL1 TCHP TCP1 TCP11L2 TCTN3 TDRD10 TDRP TEAD3 TECRL TECTB TEDC1 TEKT4 TENM1 TENT4A TENT5C TERT
TEX101 TEX26 TEX261 TFAP2A TFAP2C TFAP2D TFAP4 TFCP2L1 TFEB TFEC TFRC TG TGFBR3 TGM2 THADA THBD THBS1 THOC5 THRB THSD4 TIAM1 TIAM2 TIFA TIGD6 TIMM17B
TIPARP TIPE3 TJP3 TLE1 TLE3 TLE4 TLE6 TLL1 TLN1 TLN2 TLNRD1 TLR4 TLR5 TM4SF20 TM6SF1 TMC1 TMC2 TMC6 TMCO1 TMEFF2 TMEM102 TMEM105 TMEM108 TMEM11 TMEM117
TMEM121 TMEM126A TMEM132B TMEM132D TMEM134 TMEM151A TMEM154 TMEM160 TMEM200B TMEM205 TMEM229B TMEM259 TMEM26 TMEM260 TMEM263 TMEM266 TMEM267 TMEM35A TMEM38B TMEM39A TMEM43 TMEM44 TMEM60 TMEM62 TMEM63C
TMEM64 TMEM67 TMEM69 TMEM71 TMPRSS11D TMPRSS2 TMTC1 TMTC2 TNFAIP6 TNFRSF10B TNFRSF11A TNFRSF11B TNFRSF1A TNFRSF21 TNFRSF8 TNFSF13B TNFSF18 TNIK TNK1 TNK2 TNNI3K TNPO2 TNRC6A TNRC6B TNS1
TNS3 TOM1L1 TOMM70 TOP1 TOPORS TOX TP63 TP73 TPD52 TPH2 TPO TPRG1 TPRG1L TPST1 TPT1 TPX2 TRAF7 TRAM1L1 TRAP1 TRAPPC9 TRARG1 TRDMT1 TREH TREM1 TREML4
TRERF1 TRHDE TRIM24 TRIM25 TRIM31 TRIM33 TRIM35 TRIM58 TRIM7 TRIO TRIP11 TRMT11 TRMT9B TRMU TRNAU1AP TRPA1 TRPC1 TRPC3 TRPC4AP TRPC5 TRPM1 TRPM7 TRPM8 TRPV3 TRPV5
TSC22D1 TSC22D3 TSEN15 TSGA10IP TSHZ2 TSNARE1 TSPAN15 TSPAN33 TSPAN7 TSPAN9 TSPEAR TSR1 TSSK6 TTBK1 TTC21B TTC22 TTC27 TTC29 TTC3 TTC39B TTC7A TTC8 TTLL4 TTLL5 TTN
TTYH3 TULP3 TUSC1 TUSC3 TWF2 TXNDC5 TXNRD1 TXNRD3 TYSND1 TYW1 TYW2 UBAC1 UBAC2 UBAP1 UBAP2 UBASH3A UBASH3B UBE2E2 UBE2E3 UBE2F UBE2L3 UBE2M UBE2R2 UBE3B UBE3C
UBE4A UBL3 UBL7 UBR3 UBR4 UBXN2A UGP2 UGT2A3 UGT2B10 UGT2B17 UGT8 ULBP3 UNC45B UNC93B1 UNG UPF1 UPF2 UPP2 UQCC1 UQCRQ URB2 URI1 USF2 USH2A USP10
USP12 USP13 USP20 USP25 USP32 USP37 USP40 USP8 USP9Y UST UTP14C UTP4 UTRN UVRAG VAC14 VANGL1 VAPA VAV2 VAV3 VCAN VCL VCPIP1 VDAC2 VEGFA VEGFC
VEZF1 VEZT VIPR1 VIPR2 VPS33A VPS37C VPS39 VPS41 VPS53 VSIG4 VSTM2L VTCN1 VTI1A VWA5A VWA8 VWC2 VWF WAC WAPL WARS2 WAS WASL WBP4 WDFY2 WDR1
WDR19 WDR26 WDR4 WDR41 WDR47 WDR64 WDR75 WDR82 WDR86 WDR88 WDSUB1 WEE1 WFDC2 WFDC8 WFIKKN2 WFS1 WIPF1 WLS WNK2 WNT10B WNT11 WNT3 WNT3A WNT5B WNT7B
WNT9B WWC3 WWOX WWP2 XAB2 XKR4 XKR6 XKRX XPNPEP1 XPO6 XRN2 XXYLT1 YRDC YTHDC1 YTHDC2 YTHDF2 YY1 ZBED5 ZBP1 ZBTB12 ZBTB16 ZBTB2 ZBTB26 ZBTB35 ZBTB43
ZBTB45 ZBTB46 ZBTB7A ZBTB9 ZC2HC1C ZC3H7B ZC3HAV1 ZC4H2 ZCWPW2 ZDHHC11 ZDHHC14 ZDHHC16 ZDHHC2 ZDHHC7 ZEB2 ZFAND2A ZFHX2 ZFHX4 ZFP30 ZFP36L2 ZFP41 ZFP91 ZFPM1 ZFPM2 ZFYVE16
ZFYVE26 ZFYVE27 ZFYVE28 ZHX3 ZIC1 ZIC2 ZIC3 ZIC4 ZIC5 ZIM2 ZIM3 ZKSCAN1 ZMAT3 ZMAT4 ZMIZ1 ZMIZ2 ZMYND8 ZNF107 ZNF114 ZNF137P ZNF148 ZNF202 ZNF217 ZNF219 ZNF221
ZNF222 ZNF229 ZNF230 ZNF250 ZNF253 ZNF266 ZNF271P ZNF273 ZNF277 ZNF280C ZNF286A ZNF319 ZNF326 ZNF337 ZNF365 ZNF385B ZNF396 ZNF397 ZNF407 ZNF423 ZNF436 ZNF496 ZNF517 ZNF518A ZNF549
ZNF557 ZNF585A ZNF589 ZNF596 ZNF618 ZNF630 ZNF639 ZNF652 ZNF683 ZNF684 ZNF695 ZNF703 ZNF71 ZNF746 ZNF767P ZNF77 ZNF787 ZNF792 ZNF804B ZNF835 ZNRF2 ZNRF4 ZPBP2 ZSCAN12 ZSCAN20
ZSCAN22 ZSCAN31 ZWINT ZXDA
